Organism: Homo sapiens
Source: Probes & Drugs

Targets (4):
- CYP2C9 (cytochrome P450 family 2 subfamily C member 9): biochemical pActivity 4.95
- KMT2A (lysine methyltransferase 2A): biochemical pActivity 6.2
- MEN1 (menin 1): biochemical pActivity 6.2
- PTPN11 (protein tyrosine phosphatase non-receptor type 11): biochemical pActivity 4.7

Compound: PD226257
